# Myofibroblast Undefined Human

Organism: Homo sapiens
Source: Enrichr library CellMarker 2024
Set type: marker genes of a cell type
Resource: http://bio-bigdata.hrbmu.edu.cn/CellMarker/

Genes (9):
VIM, FN1, WT1, MCAM, PDGFRA, PALLD, MYLK, DES, TIMP1
